Organism: Xenopus laevis
Source: Alliance of Genome Resources disease annotations
Evidence codes: IEA electronic annotation

Associated genes (1):
- pigo.L (phosphatidylinositol glycan anchor biosynthesis class O L homeolog): implicated via orthology, IEA based on PIGO (Hsa)

Disease: hyperphosphatasia with impaired intellectual development syndrome 2
A hyperphosphatasia with impaired intellectual development syndrome that has material basis in compound heterozygous mutation in the PIGO gene on chromosome 9p13.
Identifier: DOID:0070434
Synonyms: GLYCOSYLPHOSPHATIDYLINOSITOL BIOSYNTHESIS DEFECT 6; GPIBD6; HPMRS2; HYPERPHOSPHATASIA WITH INTELLECTUAL DISABILITY SYNDROME 2; Hyperphosphatasia with Mental Retardation Syndrome 2; PIGO-RELATED CONDITION
Parent terms: is a hyperphosphatasia with impaired intellectual development syndrome
